skeletal muscle satellite cell proliferation
Homo sapiens, Harmonizome dataset GO Biological Process Annotations 2015

The multiplication or reproduction of satellite cells, resulting in the expansion of the cell population. Satellite cells are quiescent cells that are located between the basal lamina and the plasmalemma of the muscle fiber, which are the main contributors to postnatal muscle growth. In adult muscle, satellite cells become activated to divide and differentiate in response to muscle damage. (Gene Ontology, GO_0014841)

Link: http://amigo.geneontology.org/amigo/term/GO:0014841
Set type: biological process

Genes (1):
MEGF10
